Relations of Homo sapiens CLEC12B in curated interaction databases, through Pathway Commons

CLEC12B interacts with ABHD3 (BioGRID) [PMID 33961781]; ADAM10 (BioGRID) [PMID 33961781]; ADAM11 (BioGRID) [PMID 33961781]; ADAM9 (BioGRID) [PMID 33961781]; ADAMTS2 (BioGRID) [PMID 33961781]; ALG11 (BioGRID) [PMID 33961781]; AMIGO3 (BioGRID) [PMID 33961781]; APOOL (BioGRID) [PMID 33961781]; ARSK (BioGRID) [PMID 33961781]; ART5 (BioGRID) [PMID 33961781]; ATF6B (BioGRID) [PMID 33961781]; ATP2B2 (BioGRID) [PMID 33961781]; B4GALNT1 (BioGRID) [PMID 33961781]; B4GALNT3 (BioGRID) [PMID 33961781]; B4GALNT4 (BioGRID) [PMID 33961781]; B4GALT1 (BioGRID) [PMID 33961781]; B4GALT3 (BioGRID) [PMID 33961781]; BPNT2 (BioGRID) [PMID 33961781]; C1GALT1C1 (BioGRID) [PMID 33961781]; CCPG1 (BioGRID) [PMID 33961781]; CEMIP2 (BioGRID) [PMID 33961781]; CHID1 (BioGRID) [PMID 33961781]; CHPF2 (BioGRID) [PMID 33961781]; CHST10 (BioGRID) [PMID 33961781]; CHST12 (BioGRID) [PMID 33961781].
CLEC12B interacts with CHST14 (BioGRID) [PMID 33961781]; CHST3 (BioGRID) [PMID 33961781]; CHST7 (BioGRID) [PMID 33961781]; CHSY1 (BioGRID) [PMID 33961781]; CHSY3 (BioGRID) [PMID 33961781]; CLSTN3 (BioGRID) [PMID 33961781]; CNTNAP3 (BioGRID) [PMID 33961781]; COPG1 (BioGRID) [PMID 33961781]; COQ2 (BioGRID) [PMID 33961781]; CSGALNACT2 (BioGRID) [PMID 33961781]; CTSF (BioGRID) [PMID 33961781]; DAG1 (BioGRID) [PMID 33961781]; DCBLD1 (BioGRID) [PMID 33961781]; DCBLD2 (BioGRID) [PMID 33961781]; DHFR2 (BioGRID) [PMID 33961781]; DIPK1A (BioGRID) [PMID 33961781]; DIPK1B (BioGRID) [PMID 33961781]; DSE (BioGRID) [PMID 33961781]; ECE1 (BioGRID) [PMID 33961781]; ECEL1 (BioGRID) [PMID 33961781]; EGFR (BioGRID) [PMID 33961781]; EMILIN3 (BioGRID) [PMID 33961781]; ENPP1 (BioGRID) [PMID 33961781]; ENTREP3 (BioGRID) [PMID 33961781]; EPHB4 (BioGRID) [PMID 33961781].
CLEC12B interacts with ERFE (BioGRID) [PMID 33961781]; ERN1 (BioGRID) [PMID 33961781]; EXT1 (BioGRID) [PMID 33961781]; EXTL3 (BioGRID) [PMID 33961781]; FAM3C (BioGRID) [PMID 33961781]; FIGNL1 (BioGRID) [PMID 33961781]; FURIN (BioGRID) [PMID 33961781]; FUT11 (BioGRID) [PMID 33961781]; FUT8 (BioGRID) [PMID 33961781]; FZD2 (BioGRID) [PMID 33961781]; GALNT12 (BioGRID) [PMID 33961781]; GALNT16 (BioGRID) [PMID 33961781]; GALNT2 (BioGRID) [PMID 33961781]; GALNT4 (BioGRID) [PMID 33961781]; GALNT7 (BioGRID) [PMID 33961781]; GAS6 (BioGRID) [PMID 33961781]; GASK1A (BioGRID) [PMID 33961781]; GCNT1 (BioGRID) [PMID 33961781]; GDF11 (BioGRID) [PMID 33961781]; GLB1L2 (BioGRID) [PMID 33961781]; GLCE (BioGRID) [PMID 33961781]; GOLM1 (BioGRID) [PMID 33961781]; GP1BB (BioGRID) [PMID 33961781]; GPC2 (BioGRID) [PMID 33961781]; GPC3 (BioGRID) [PMID 33961781].
CLEC12B interacts with GPC4 (BioGRID) [PMID 33961781]; GPC6 (BioGRID) [PMID 33961781]; GRID1 (BioGRID) [PMID 33961781]; GXYLT2 (BioGRID) [PMID 33961781]; HAPLN3 (BioGRID) [PMID 33961781]; HLA-F (BioGRID) [PMID 33961781]; HS6ST2 (BioGRID) [PMID 33961781]; HYAL2 (BioGRID) [PMID 33961781]; IL1RL1 (IntAct/BioGRID) [PMID 32296183]; ITGA2 (BioGRID) [PMID 33961781]; ITGA7 (BioGRID) [PMID 33961781]; ITGAV (BioGRID) [PMID 33961781]; JAG2 (BioGRID) [PMID 33961781]; JAGN1 (IntAct/BioGRID) [PMID 32296183]; KIAA0319L (BioGRID) [PMID 33961781]; KIAA2013 (BioGRID) [PMID 33961781]; LARGE1 (BioGRID) [PMID 33961781]; LARGE2 (BioGRID) [PMID 33961781]; LINGO1 (BioGRID) [PMID 33961781]; LMLN (BioGRID) [PMID 33961781]; LPAR3 (IntAct/BioGRID) [PMID 32296183]; LRFN3 (BioGRID) [PMID 33961781]; LRIG1 (BioGRID) [PMID 33961781]; LRIG2 (BioGRID) [PMID 33961781]; LRIG3 (BioGRID) [PMID 33961781].
CLEC12B interacts with LRP11 (BioGRID) [PMID 33961781]; LRP12 (BioGRID) [PMID 33961781]; LRRC24 (BioGRID) [PMID 33961781]; LRRC3 (BioGRID) [PMID 33961781]; LSMEM2 (IntAct/BioGRID) [PMID 32296183]; MALL (IntAct/BioGRID) [PMID 32296183]; MAN1A1 (BioGRID) [PMID 33961781]; MAN2A1 (BioGRID) [PMID 33961781]; MAN2A2 (BioGRID) [PMID 33961781]; MANEAL (BioGRID) [PMID 33961781]; MBTPS1 (BioGRID) [PMID 33961781]; MFGE8 (BioGRID) [PMID 33961781]; MGAT1 (BioGRID) [PMID 33961781]; MINPP1 (BioGRID) [PMID 33961781]; MOGS (BioGRID) [PMID 33961781]; MOSPD2 (BioGRID) [PMID 33961781]; MPC2 (BioGRID) [PMID 33961781]; MYORG (BioGRID) [PMID 33961781]; NAALAD2 (BioGRID) [PMID 33961781]; NCEH1 (BioGRID) [PMID 33961781]; NDST1 (BioGRID) [PMID 33961781]; NDST2 (BioGRID) [PMID 33961781]; NETO2 (BioGRID) [PMID 33961781]; NXPE3 (BioGRID) [PMID 33961781]; OPRM1 (IntAct/BioGRID) [PMID 32296183].
CLEC12B interacts with PAM (BioGRID) [PMID 33961781]; PARL (BioGRID) [PMID 33961781]; PBXIP1 (BioGRID) [PMID 33961781]; PCSK5 (BioGRID) [PMID 33961781]; PCYOX1L (BioGRID) [PMID 33961781]; PGAP6 (BioGRID) [PMID 33961781]; PIEZO1 (BioGRID) [PMID 33961781]; PIGO (BioGRID) [PMID 33961781]; PLLP (IntAct/BioGRID) [PMID 32296183]; PLXNA1 (BioGRID) [PMID 33961781]; PLXNA2 (BioGRID) [PMID 33961781]; PLXNA3 (BioGRID) [PMID 33961781]; PLXNB2 (BioGRID) [PMID 33961781]; PMP22 (IntAct/BioGRID) [PMID 32296183]; POGLUT1 (BioGRID) [PMID 33961781]; POMGNT1 (BioGRID) [PMID 33961781]; POMGNT2 (BioGRID) [PMID 33961781]; POMT1 (BioGRID) [PMID 33961781]; POMT2 (BioGRID) [PMID 33961781]; PPT2 (BioGRID) [PMID 33961781]; PRXL2A (BioGRID) [PMID 33961781]; PTGFRN (BioGRID) [PMID 33961781]; PTPRU (BioGRID) [PMID 33961781]; PXYLP1 (BioGRID) [PMID 33961781]; RFNG (BioGRID) [PMID 33961781].
CLEC12B interacts with RTN4RL2 (BioGRID) [PMID 33961781]; SCD (IntAct/BioGRID) [PMID 32296183]; SEC22A (IntAct/BioGRID) [PMID 32296183]; SEMA4D (BioGRID) [PMID 33961781]; SEMA4F (BioGRID) [PMID 33961781]; SEMA6A (BioGRID) [PMID 33961781]; SFXN3 (BioGRID) [PMID 33961781]; SLC26A2 (BioGRID) [PMID 33961781]; SLC38A10 (BioGRID) [PMID 33961781]; ST3GAL2 (BioGRID) [PMID 33961781]; ST6GALNAC3 (BioGRID) [PMID 33961781]; ST6GALNAC4 (BioGRID) [PMID 33961781]; STS (BioGRID) [PMID 33961781]; SUN1 (BioGRID) [PMID 33961781]; TAFAZZIN (BioGRID) [PMID 33961781]; TIMMDC1 (BioGRID) [PMID 33961781]; TMEM131 (BioGRID) [PMID 33961781]; TMEM132A (BioGRID) [PMID 33961781]; TMEM192 (BioGRID) [PMID 33961781]; TMEM62 (BioGRID) [PMID 33961781]; TOR1B (BioGRID) [PMID 33961781]; TOR3A (BioGRID) [PMID 33961781]; TP53I13 (BioGRID) [PMID 33961781]; TPST1 (BioGRID) [PMID 33961781]; TPST2 (BioGRID) [PMID 33961781].
CLEC12B interacts with TTC13 (BioGRID) [PMID 33961781]; TTC17 (BioGRID) [PMID 33961781]; TUSC3 (BioGRID) [PMID 33961781]; UGT3A2 (BioGRID) [PMID 33961781]; UGT8 (BioGRID) [PMID 33961781]; VMA21 (IntAct/BioGRID) [PMID 32296183]; WNT10B (BioGRID) [PMID 33961781]; WNT5A (BioGRID) [PMID 33961781].